Organism: Aspergillus nidulans FGSC A4
Source: Gene Ontology annotations
Aspect: biological process
Evidence codes: IEA electronic annotation

Genes annotated directly: involved in, IEA (5):
- ANIA_01920
- ANIA_04131 (uncharacterized protein)
- ANIA_05035 (uncharacterized protein)
- ANIA_05187 (putative Na/H antiporter)
- ANIA_07250 (protein nha1)

Further genes annotated to more specific terms (1):
mef2

GO term: regulation of membrane potential
Any process that modulates the establishment or extent of a membrane potential, the electric potential existing across any membrane arising from charges in the membrane itself and from the charges present in the media on either side of the membrane.
Identifier: GO:0042391
Parent terms: is a regulation of biological quality
Child terms with annotated genes: regulation of mitochondrial membrane potential (1)
